# hsa00290 Valine leucine and isoleucine biosynthesis

Organism: Homo sapiens
Source: miEAA, miRWalk Pathways mature

microRNAs (37):
- hsa-let-7a-5p
- hsa-let-7b-5p
- hsa-let-7e-5p
- hsa-miR-100-5p
- hsa-miR-106b-5p
- hsa-miR-1260b
- hsa-miR-130b-5p
- hsa-miR-155-5p
- hsa-miR-16-5p
- hsa-miR-183-5p
- hsa-miR-191-5p
- hsa-miR-192-5p
- hsa-miR-196b-5p
- hsa-miR-197-3p
- hsa-miR-21-5p
- hsa-miR-215-5p
- hsa-miR-22-3p
- hsa-miR-222-3p
- hsa-miR-26b-5p
- hsa-miR-296-3p
- hsa-miR-32-5p
- hsa-miR-324-3p
- hsa-miR-324-5p
- hsa-miR-326
- hsa-miR-331-3p
- hsa-miR-421
- hsa-miR-424-5p
- hsa-miR-484
- hsa-miR-615-3p
- hsa-miR-652-3p
- hsa-miR-760
- hsa-miR-769-5p
- hsa-miR-877-3p
- hsa-miR-92a-3p
- hsa-miR-92b-3p
- hsa-miR-93-3p
- hsa-miR-98-5p
